Organism: Homo sapiens
Source: DSigDB
Evidence: PubChem bioassay activity

Targets (2):
- MAP3K3 (mitogen-activated protein kinase kinase kinase 3)
- TAAR1 (trace amine associated receptor 1): IC50 1.173 uM; EC50 3.327 uM

Compound: guanabenz
